Organism: Xenopus tropicalis
Source: Alliance of Genome Resources disease annotations
Evidence codes: IEA electronic annotation

Associated genes (1):
- enam (enamelin): implicated via orthology, IEA based on ENAM (Hsa)

Disease: amelogenesis imperfecta type 1C
An amelogenesis imperfecta that has material basis in homozygous mutation in the enamelin gene (ENAM).
Identifier: DOID:0110056
Synonyms: AI1C; Amelogenesis Imperfecta, Local Hypoplastic Type, Autosomal Recessive; amelogenesis imperfecta type IC; hypoplastic amelogenesis imperfecta, with or without openbite malocclusion, autosomal recessive
Parent terms: is a autosomal recessive disease; is a amelogenesis imperfecta
